# XERODERMA PIGMENTOSUM

Organism: Homo sapiens
Source: Enrichr library Jensen DISEASES Curated 2025
Set type: genes associated with a disease
Resource: http://diseases.jensenlab.org/

Genes (9):
ERCC4, XPC, ERCC1, POLH, XPA, DDB2, ERCC3, ERCC5, ERCC2
